Organism: Homo sapiens
Source: DisGeNET, all sources
Class: Finding

Score 0.1 to 0.3 (7):
CD3D, CD3E, CD247, IL7R, PTPRC, RAG1, RAG2

Disease: Failure to thrive secondary to recurrent infections
UMLS: C1832323
